zfh2 (Zn finger homeodomain 2)
Drosophila melanogaster, TFLink, small- and large-scale evidence

Targets (283):
GCC185, Bdp1, l(2)k01209, Mtap, CkIalpha, Tusp-RC, CenG1A, SCCRO4, dsd-RA, Mkk4, Mppe, CG42775-RA, Chro, RapGAP1, Ptpmeg2, gce, CG32767, CG34126-RB, elm, dnc, RpL29, tweek, Hrd3, CG34126, mTor,
Hap40, CG13876, PGRP-LB, lig, CG11076, GstE13, CG6833, pds5, CG18549, La, smo, Fem-1, Pex16, Tusp, ey, CG42671, Tnpo, CG14434, CG15120-RA, Rilpl, Alh-RI, CG8892, eIF2Bbeta, Sik3, mRpS23,
CG5180, fliI, CG13876-RA, CG1105, CG31998, Cp190, CG10804, CG34195, CG11504-RA, RpL34b, alphaCOP, gb, mthl1, osi, CG8320, ND-24, barc, pre-mod(mdg4)-AE, His2Av, E23, anne, Gapdh2, SCCRO3, CG4338, pre-mod(mdg4)-V,
pre-mod(mdg4)-Y, jigr1, CG7632, Rpn5, pre-mod(mdg4)-AB, BubR1, Fmo-2, Fsn, muskelin, Rme-8-RA, Rrp1, dsd, oaf, RhoGAP68F, Ssl1, hpo, CG42354, ph-p, Ubc6, Arl4, chb, Pis, cnk, Neb-cGP, MED17,
Son, Sf3b6, CAH3, pasi1, grsm, Ac78C, myo, Rab40, Acsf2, Gp150-RC, Alh, Trp1, bbx, sw, Crk, sgll, Trp1-RB, CG17249, tsu, HmgZ, Pex23, UbcE2M, ND-ASHI, CG2993, Rap1,
bves, Pgm2a, PTPMT1, CG13807, Mfe2, Alhambra, pre-mod(mdg4)-C, Reps, CG2004, Gp150, Spc25, PlexB, CG1227, RpS28b, CG10098, CG11309, CG10802, Bacc, APP-BP1, Pfas, by, CG13016, CG42258, Sumo, CG5535,
Cyt-b5, CG30411, REPTOR, Sans, CG13414, CG15120, Stt3A, Sgf29, Grip71, tty, corolla, Dp, IntS4, Slh, CG13018, pre-mod(mdg4)-U, CG8036, gammaTub23C, CG3437, CIA30, Kap-alpha3, Rtnl1, Polr2B, Ugalt, Faf2,
CG31174, CrebB, su(r), CG43102, for, gce-RA, SA1, mRpL24, SNRPG, Dtwd2, RtGEF, ATPsynbeta, betaggt-I, CG8132, nord-RA, CG1275, PIG-F, ND-SGDH, CG4496, CG4497, Atf3, PNPase, Kif3C, Pdp, unc,
chif, senju, rush, Ac78C-RA, rdgC, CG15525, l(2)gd1, Chchd2, spt4, Pgk, Drat, eIF6, Asator, CG31998-RA, MFS10, CG7183, Rme-8, Lon, melt, CG13919, MED27, ttv, pre-mod(mdg4)-AD, CG32017, CG3552,
Cadps, CG1792, CG6565, Aef1, nord, CG12321, oxt, CG7737, Shc, Coq7, CG1965, CG15445, Irbp18, 140up, Pex11, Gas41, Bro, Gprk2, Vha68-1, Dsp1, Gmppa, Hakai, CG33792, Cyp6u1, CG17078,
CG42353, Glo1, Hs3st-A, Hat1, CG32767-RB, row, ball, Boot, Dyrk3, pre-mod(mdg4)-X, RpS5a, pre-mod(mdg4)-E, Gk1, CG17977, SLIRP2, Rab39, DPCoAC, Rtnl1-RD, Hph, pre-mod(mdg4)-W, Ufsp1, Ercc1, Pex14, Fum1, l(1)G0320,
brk, RpS3A, Elp5, Or9a, KLHL18, CG11050, SMC2, CG9216
